Factor: HMBOX1 (homeobox containing 1) (part 1 of 2)
Species: Homo sapiens
Database: GTRD 20.06
Method: at least one ChIP-seq meta-cluster of the factor in the promoter, -1000 to +100 bp from the transcription start site

Bound genes (3095):
CSPP1, POLDIP3, COMMD9, ENSG00000253483, ENSG00000272269, S100Z, SLC25A21, CASP9, MLH3, CLDN14-AS1, PDCL3, ENSG00000256948, NUP62CL, RPL13AP27, RBPJ, GHRHR, SNHG4, MTMR4, ENSG00000276418, CHCHD5, C16orf46-AS1, VPS33A, NAA38, ENSG00000255073, ENSG00000280303,
STAP2, THOC3, ENSG00000228801, MCPH1-DT, ABCA4, PDLIM5, SLC25A24, MTDH, INPP5F, SLC39A7, YPEL4, TAX1BP1-AS1, ADGRG1, GPD2, ENSG00000256128, GBP2, GAMT, TBC1D10A, PAF1, CD68, DAP, SLC60A2, NOP16, POLR1B, TTC23,
CADPS, OXLD1, ENSG00000224834, SLC39A9, ENSG00000257808, LINC02453, VIPAS39, CATSPERG, ENSG00000255141, PEX12, KMT2B, ENSG00000230641, AL132857.1, INAFM1, DDX42, METRNL, ENSG00000278292, ENSG00000215871, DSE, WNK4, ENSG00000236790, SMYD3, TXNL1, UBA6, ENSG00000242444,
MRPL38, TATDN3, ENSG00000281311, PKD1L2, THAP7-AS1, GYPA, OASL, HDDC3, AL133372.2, NWD1, TTC32, CDC42SE2, ZNF841, AC008875.1, AOPEP, ANG, MOV10, RN7SL371P, ENSG00000272869, EXOC6, IGF1R, ENSG00000228218, CCDC77, CFAP418, BSDC1,
REV3L, MIR3678, ENSG00000201628, HDAC1, MED14, ALS2, MIR548XHG, ATF7IP, TRAPPC2, UFC1, RRBP1, ZKSCAN4, AGBL3, ENKUR, NKTR, LINC01353, MPPE1, MTND3P21, CAND1, RERE, MIR3681HG, AC087292.1, DEDD2, SYT8, USP4,
KCTD21-AS1, ENSG00000279259, PRO1804, MAPK14, ENSG00000244039, MYO19, ENSG00000279368, CREB5, TMEM161B, N4BP2L2, RNPC3-DT, CD2AP, SKAP2, HIBCH, EMC3, GRIK1-AS3, CFLAR-AS1, RPL17, NAPEPLD, AL356017.1, DLC1, AC135178.6, NOC3L, CAPNS1, NCR3,
CENPT, LRRC8C, POMGNT2, PYGB, NUB1, MXI1, FNTB, LOC101928893, ENSG00000247199, AC127024.2, TM2D2, PDS5B, DST, AC007998.4, ENSG00000255104, PCIF1, SELENOK, DNTTIP2, BRCA1, LPXN, AC090587.2, WAC, DARS1-AS1, LGALS12, TRMT61B,
TMEM248, GOLGA4-AS1, ZSCAN31, TMEM50B, RNY3, PDRG1, CSDE1, TAF9, FRRS1, NLRP1, DHDH, RCC1, CCDC137P1, HEMGN, ENSG00000184220, EMD, AC104662.2, POMP, SLU7, TRADD, ENSG00000212127, ENSG00000258982, NNMT, INO80, NACC1,
HSBP1, IBTK, AC013549.3, SESN3, XPC, CHURC1-FNTB, THADA, CTTN, DIMT1, KEAP1, GYPB, IGKC, RFFL, RN7SL38P, ENSG00000280187, ATP6V1FP1, TMEM165, COX11, HSPA1B, ARPC4, TIPARP, GM2A, TIPIN, FAM76B, KDM1A,
NDUFS4, AL162591.2, TMEM191B, ERCC6L2-AS1, ARHGAP28, ABHD4, ANKRD17, ENSG00000279431, FH, SOX6, DNAAF6, ENSG00000223725, VSIG10, EXPH5, ABCC10, ENSG00000262352, CENPM, ZKSCAN5, ENSG00000245694, SEMA4B, POMT2, HERC1, NOL9, TXNDC12, YIF1B,
SLC25A12, SF1, SNX1, POM121, ENSG00000254140, PCDHGA3, AC068473.2, MIR4263, ENSG00000213560, HSPB2-C11orf52, HSD17B4, AC120024.1, ENSG00000214815, DNAJB1, GSTA4, HSD17B12, SEC61G, MYB, FBXW11, ENSG00000270136, ZKSCAN2-DT, CYBRD1, EIF2B5, AC013403.2, AC079801.1,
C21orf91, ENSG00000269038, PPIH, NPM3, ENSG00000237139, RASA1, LINC02860, ACAT2, RN7SKP15, ENSG00000229497, PISD, AL358072.1, RBM27-POU4F3, USP39, MIR4435-2HG, PSMD2, NDUFA9, PKN2, SLC48A1, TRIB1, ENSG00000253394, ZKSCAN2, ANO10, AKR1C3, SMG5,
ENSG00000277941, TMPRSS11F, ATF2, HMBOX1, ENSG00000262728, MAD2L1BP, SACM1L, AKR1B1, AC008897.2, PDCD1LG2, EIF2AK3, ENSG00000279164, AC004895.1, FZD6, ATF4, MIR6508, MRPS22, TAX1BP1, ENSG00000270347, FER1L4, PPP1R10, ENSG00000276718, YBX3, FOXP1, TUBGCP5,
SKIDA1, TOX4, DHPS, ENSG00000259712, COPZ1, ENSG00000283147, LNP1, RPS11, ENSG00000179101, RPS15AP29, UBE2V1P4, SLC7A7, H2AC10P, SH2D1A, CDYL, CENPO, AC004832.4, PPP1R15A, TLE2, CXCL16, TMUB2, CSGALNACT1-AS1, EPM2A, SCARNA2, SLC1A3,
AC096992.2, AC010205.1, AC079313.2, TANC1, SPHK2, ENSG00000259826, KRABD3, CTNND1, ENSG00000223635, VWDE, METTL15, ZNF566-AS1, HERPUD2-AS1, LCP2, NXT2, SLC25A45, LOC105373496, CRYAB, ZNF706, ENSG00000266575, PLAUR, CDC42EP4, AL356019.1, DNAJC27, ENSG00000197943,
ENSG00000255439, CCNB1IP1, MAP7D1, LINC00345, NDUFAF1, HELB, DESI1, MED29, NPAT, TMEM132D-AS1, NDUFS7, PCID2, HBG2, CCT6A, LIMA1, TMC6, MTHFD1, TFAM, AC010319.3, AMBRA1, NBN, ENSG00000254732, ENSG00000217372, BTBD3, PAICS,
PDCL, RNU7-194P, SETDB2, LINC02863, ZNF286A, REPIN1, MS4A4E, SLC41A3, KPNB1, CD80, ZDHHC5, CHD3, NUDT12, CDK6, CDKL1, PRPSAP1, FAR1, FNBP1, RGS14, RPL9, SYF2, UBE2N, ZNF337-AS1, GPR132, LRRC69,
AC006116.6, JADE1, THAP7, METTL3, IL34, RBM27, DCTN2, UBQLN1, DLAT, EFHC1, RMI1, GON4L, ENSG00000255819, AC123595.1, PPIA, ENSG00000282024, RNASE11, LARS1, PALMD, LINC00958, EWSR1, ENSG00000230137, PPP2R2A, OTULIN, SIPA1L1,
ZC3H7A, LINC01551, PEX26, SUGT1, SNORD49A, DTWD1, LINC02889, KIZ, HSPA13, EPCIP-AS1, ENSG00000259498, VRK1, ZPR1, MNS1, ARNT2, SRGAP2, SERPINB6, RAB23, CIDECP1, SNHG17, BPHL, ENSG00000279086, PPIB, RAD1, AP005899.1,
ZNF143, ANP32A, TMEM64, SMIM2-AS1, BAIAP2, RFX2, ANAPC15, RPS2, ANKRD13C-DT, COL1A1, MIR4659B, CALU, ICMT, CAAP1, ZNF138, PTPRH, NFATC3, CPEB3, SDHAP2, NHLRC2, ENSG00000242308, PPP1R37, EEF2K, ENSG00000232508, MAP7,
NET1, ITFG2-AS1, AKNA, ENSG00000281501, TOMM70, MIR1289-1, FBXW2, ENSG00000272822, NEUROD4, GAB1, ENSG00000270069, GMPR, POU2F1, ENSG00000277527, ATOSA, NQO2, MIR548AA1, NBPF11, CFAP20DC, ENSG00000279691, C1S, C11orf98, RUMY1, ZNF490, LINC01287,
RPL3, SCAMP3, SRP19, HECW2-AS1, ARPC4-TTLL3, TRIM27, AC009120.4, SMG7, RPL27A, AC008280.3, STAT2, ZNF850, AJ003147.1, GGNBP2, CMC2, COX7B, METAP1, PPP2R1A, ENSG00000240790, CFLAR, RNU6-169P, AC090617.2, ENSG00000219491, SBDS, MRPL57,
SLCO2B1, HEPACAM2, HTR7P1, RPS3A, ENSG00000197099, YJU2, AC023790.2, PRKCH, ENSG00000237352, NT5C3A, ENSG00000237054, FARP2, SPRED1, C1GALT1, TIPRL, HCG27, HDDC2, MIR9-1, RAI14, SUGT1-DT, ENSG00000278144, ENSG00000223899, NAP1L1, HERC3, LRSAM1,
WDR7, ATAD2, SIGLECL1, EHBP1L1, SEC62, ENSG00000255432, CENPC, SLC13A3, RAB21, RAB7A, WDFY2, STAT3, ATG3, GNB5, FCHO1, STRN3, RHOBTB3, USP54, SNORD38B, PIGA, RPAP3, CBX8, OTULIN-DT, LRRC28, TMC5-AS1,
RPL14, SEC24C, DYSF, AC245060.6, ARHGAP18, NFYC, PLSCR2, VCL, KANSL1, CCDC80, PCK1, DCP1A, MIR4766, EIF4A3, RPLP2P4, SMNDC1, CAB39L, RMC1, MAU2, H2AZ2-DT, RNU6-55P, NARF-AS2, SKA3, RPL10A, SSBP2,
INPP1, TRA2B, RNU6-821P, ERICH6-AS1, KIAA0319L, PRRC2C, GORASP2, DMAC2L, TPD52L2, AC100778.2, UBP1, EZR, CYB5D1, TMEM91, SEMA3A, PCMTD1, ZNF56P, GTF3C5, MSTO1, ENSG00000224523, AC127526.1, ENSG00000198948, AC007036.1, ENSG00000251003, CBX5,
MARF1, BIRC6, MYO1H, DDX47, NEDD4, AC023906.3, LOC107984948, LTV1, DSCR8, AD000671.3, H3P25, TMBIM6, CLPTM1, TAF1D, OTUD4, PNRC2, RPS2P36, TSPAN3, AC093248.1, GABRE, RXRB, VMAC, TEX261, CLEC4OP, AFF1,
ZNF175, NASP, LRPPRC, RNF217, MPC2, ENSG00000279884, ADD1, SLC25A11, POLG-DT, HSPA1A, ENSG00000228323, RELN, UBAC2, FBXL5, MAGOH, RPP21, AC087521.3, RNU12, TMEM245, ADAMTS6, AP000944.1, UBR3, STAU2, WIPI1, SEC22B,
USP48, RNASEK-C17orf49, PA2G4, NUDT1, TRIM2, SPESP1, FNBP1L, AC053503.5, ENSG00000224157, TLDC2, ENSG00000232098, PURA, RC3H2, AC133552.5, VBP1, ENSG00000243280, ZEB2, RPL37, ZMYM6, RNFT1, ALKBH7, AC016027.1, TTC17, DNAJC2, PRDX4,
ENSG00000144785, RPL23, USP12, MIR223HG, ATP2C1, ACAP2, SMARCD2, MBIP, ENSG00000262633, PTGR2, AC103591.3, ATG16L2, GABPA, CAPZA2, H3P42, SEPSECS, LINC01537, KBTBD6-DT, AC005828.4, ENSG00000258325, CD3D, BCR, CAPG, RAB1B, VARS1,
AP000892.1, ALAD, GTF2H1, LOC101927143, VDAC3, RNFT1-DT, SFR1, PCAT19, CRTAP, IFITM2, LINC02577, TAL1, DEPDC1-AS1, MIR3160-2, LBR, CLN8-AS1, WDR64, NDUFB9, RNF183, GCLC, TRAF3IP2-AS1, CASS4, GGA3, IFT46, ATP8B4,
SNORD1B, SNORD2, RELCH, ENSG00000256237, CD69, RNF135, PSMD5, ENSG00000237453, CHURC1, TRIP4, ABCA7, ZZZ3, PARPBP, RNY1, MRTFA, PIK3C2A, PRDM10, ENSG00000278862, RNU4ATAC16P, BDH1, LDLRAP1, AL356488.2, BCL2L13, LOC124906348, KHSRP,
STPG1, IFI16, CLPX, ANO8, DCAF10, MSH5, DIPK2A, MIR550B1, ERI1, AL358933.1, AP005432.1, NAA35, MIR145, RNU1-19P, DPH5, LCP1, BLOC1S3, PUF60, AC005381.1, ENSG00000278966, MBOAT4, SFPQ, RAP2C-AS1, RPS7, CCDC69,
ZNF28, PNN, LINC01392, HSPB2, FAM13A, ENSG00000243802, AL683813.1, RN7SKP4, KIF2A, STAG2, AGPAT4, MID1, GOLGA8M, RABGAP1L, LINC01929, ENSG00000279126, HBE1, KIDINS220, PRPSAP2, CTTNBP2, PFDN1, ENSG00000224897, ENSG00000224579, HMG20A, ITPRIP,
RN7SK, ZNF432, PCTP, MIR9-1HG, GRWD1, PARP10, CHIT1, MGAT1, CCDC162P, WDR27, GCNT2, ENSG00000281593, ILF2, RER1, EPS15, EIF6, SCIN, GOSR2, ENSG00000280987, CCNJ, ENSG00000254979, NSMAF, SAR1A, MIR7849, GCSAML,
ENSG00000259595, ZNF346, UBXN6, NABP2, RIPK1, PXMP2, SIL1, CTB-30L5.1, PPHLN1, Z82244.1, MICU2, ENTPD5, TGOLN2, NSUN3, ZCCHC14, SNORA8, UBE2F, NARF, MYO3B-AS1, NCAPG2, ZRANB3, SHF, HACL2, AL355297.2, MCAM,
BAZ2B, RASGRP1, CHD7, PCBP1-AS1, SKP1, NANP, ZNF165, ESYT1, ENSG00000255422, RALBP1, MIR7974, PIGV, SUMO1, RNF145, UBE2O, AC063962.1, ENSG00000270982, RNA5SP242, NPM1, CIITA, ODF2, TGILR, STXBP6, CCT6B, SMG7-AS1,
CALCOCO1, TFCP2, NCKAP1, COXFA4, MACIR, PAFAH2, CLIC1, NOP14, RPS26, RPRD2, ENSG00000245552, ENSG00000249262, RPSA, MTFR1L, PSKH1, GIPC2, INKA2, ICMT-DT, MIR4729, ENSG00000279320, ARID1A, BRD7, RNPC3, Metazoa_SRP, SAXO1,
LINC01011, RNU4-2, AC011374.2, GPN2, SLC16A1, MIR155HG, ZFPM1-AS1, SRSF1, C2CD3, ZNF582, ENSG00000256632, KCNC3, AC004917.1, AC006299.1, HSD17B14, AC005899.8, PDZD2, CDV3, RGS18, CFAP70, SORT1, AC010327.5, ENSG00000267002, FASTKD4, ENSG00000259060,
DENND2B, PIK3IP1, TMCO1, AC008738.1, HMBS, SH2D6, PHF12, IL17RA, ANKRD13C, STC2, CDC6, ARL6IP1, MARCHF2, DNAJC21, ENSG00000255198, HMGCR, CEP295, AC092720.1, KASH5, LINC02734, CALM1, RBM47, SLC12A8, TMEM116, AL357140.2,
ACTR3, TRIM6, NR2F1, GFOD2, WWTR1, ENSG00000250496, IVNS1ABP, SNX4, LINC01433, SAMD3, ATF7, SEC22C, DHODH, ENO1, ENSG00000280139, ABT1, MANEALP1, LOC100419562, ANAPC5, AC123595.2, NAV2, EOLA1-DT, XRN2, GAPVD1, FAM162B,
AC104187.1, IREB2, BRI3BP, ENSG00000267239, ATP6V0D2, WDR74, SLC7A11, ERGIC2, SUCO, MCC, AC069185.1, ERVE-5, MIR933, GDE1, AC068205.2, ENSG00000179362, MIR3160-1, SIKE1, NOL8, SNORA50C, GRAMD1B, ARMH3, SOCS3-DT, TSC22D2, SLC35G2,
H2BC18, MED18, KIN, ENSG00000254699, C6orf89, SMIM15, NCOA7, AL662844.4, ZNF451, AHNAK, ATAD3A, NDFIP2-AS1, ENSG00000233751, SCAMP5, ADAM9, ANXA1, STUM, PSMD11, ANKDD1B, NVL, RPLP1, METTL21EP, STYXL1, CDH13-AS2, NPTN,
FKBPL, APEH, TREX1, EXOC7, CCNT1, TPMT, SCO1, PLD1, SHPRH, AL133551.1, MCCD1, SSR4, ENSG00000255513, RNU6-564P, WDR1, RNA5SP243, GSR, BSG, AC104389.2, TNFAIP3, FEM1B, TARDBP, KDM3A, LYPLA2, PKN2-AS1,
TNS3, NIBAN1, GMPPA, POP4, EGOT, TLR5, ENSG00000260342, CPT1B, RAB27A, PPARG, RPS6KA5, CLPB, SLAIN2, ENSG00000133961, ABCD1, RBM26, AC009831.1, ANXA2R, ERMAP, ACSM3, AC105390.1, NHEJ1, CITED2, GNAS, PLEKHM1,
AL158835.2, SLC15A4, TGFB1, MPZL1, TMA16, NMRAL1, SESN2, CLSTN3, KIF1B, VAPA, AC084871.1, TM7SF3, ENSG00000271040, CRKL, ENSG00000156273, ZFAS1, CUL4B, BAG6, IFT80, ANK3, CASP10, ANXA2, ENSG00000229666, MAP3K14, AURKA,
AC009961.1, MGRN1, SLIRP, PREPL, MECP2, PIH1D1, CLCN3, SNORD104, DNM1, CD52, COPB2, FAM13B, LEKR1, RAB33B, RBM23, PHF10, ARHGEF6, CEP85, ENSG00000231150, ACSL3, DENND4A, AMN1, CDCA2, ENSG00000248552, BANP,
B4GAT1, ENSG00000260018, ZNF224, CCNC, AL033528.2, PXN, JOSD1, TTLL9, NDEL1, ENSG00000239793, GRB2, ZCCHC24, HIBADH, GOLPH3, LINC01332, AHSA2P, AZI2, HAS3, APP, POLD4, JUP, C1orf74, SKA1, ZNF790, ENSG00000280326,
LINC02613, CCSER2, NDUFS5, KIRREL3, THAP11, ASH1L, E2F6, POP5, TGIF1, WWOX, ARMCX4, TUBA4A, ZFP91, SVIP, TRMT2B, SUPT5H, MCF2L, SLC41A3-AS1, USP36, SAAL1, DNAJA3, VIM, NUCLEOLIN, LYSMD3, LINC02274,
ENSG00000253823, OGT, TUBA1B, SPAST, MMS22L, SLC50A1, AL160006.1, STAT6, AC100793.4, MICAL3, ENSG00000229155, FNDC3B, CEP152, ENSG00000279363, HMGN1P32, VDAC1P13, ENSG00000275359, ENSG00000280160, YWHAZ, ENSA, NEAT1, RNVU1-34, ZNF609, ACOT7, DNAJB11,
ATXN2L, AL136141.1, FOXO3, LSG1, CTDSPL2, AL360012.1, MEIS2, REST, ENSG00000224322, LOC100287148, KIAA1191, FAM227B, CTF1, BCAS3, TIMMDC1, AURKAIP1, DARS1, ENSG00000279362, SLC38A4-AS1, TTC14, MUS81, AC132872.3, RNU1-22P, UCP3, ZSCAN30,
ADIPOR2, SLC22A23, ENSG00000255958, RAB3GAP1, AIG1, UIMC1, MOGS, AC009093.4, GATA6, AL807740.1, MIR1208, PSMB3, TOMM40L, KCNK1, RAD52, LRRN3, MIR3143, SYCP2L, KPNA2, UTP3, HMGN4, ENSG00000256514, IKZF5, ENSG00000261886, GTPBP3,
CTSH, ERH, TMEM242, ARHGAP25, IFT122, ENO1-AS1, ANXA2R-AS1, UBE2D3, SLC12A2, THAP2, AC007950.2, PAXBP1, CAST, ENSG00000265818, COX7A2L, SH3GLB1, HSPH1, SCAND3, JMJD1C, CPNE8, CDC25B, AIFM1, RRP8, ENSG00000231207, APOO,
CEP44, TAF11, CIP2A, LINC01399, DDX59-AS1, EFNA5, ENSG00000225039, RPL23A, HSD17B11, ENSG00000228952, CEP70, BDNF-AS, SMIM14, STOML2, RNU6-972P, ENSG00000260837, ENSG00000224415, HISLA, ENSG00000279489, AC022509.4, NEK8, TRAJ20, LINC01229, PHLPP1, RN7SKP241,
KDM6A, MAX, ANKS1A, MRPL32, ZBTB11, SNORD38A, VCF1, HVCN1, DGAT2, ENSG00000267740, PTK2B, GTPBP2, ENSG00000268364, TLCD1, RFC3, PLEKHA6, ADK, RIN1, SACK1F, TGFBI, IL33R, SAMSN1, ZSCAN16-AS1, EDRF1, ENTREP3,
AL033504.1, MPV17, ETNPPL, ENSG00000281760, TRAPPC4, RNU5D-1, MYG1, TRAPPC6B, FAXDC2, CDK6-AS1, DCAF16, VMP1, NUDT7, DGAT1, SH3BP5L, CCDC150, SBNO2, TRIM39, ENSG00000234494, CCDC167, AC145285.3, ENSG00000236352, COX16, GPHN, PRECSIT,
CDK1, TIMM50, TSEN15, CHCHD2, SNHG11, PSME4, AKAP1-DT, GPBP1, PAPSS2, AC254633.1, CCNL1, C1orf54, EIF4ENIF1, NFAT5, UBXN8, ENSG00000226945, EIF1AD, AASDH, ALDH1L1, TBC1D2, IMP3, AC009063.1, SGK2, RBBP5, NT5C,
MBD6, PPM1G, NME1-NME2, SSR1, MOK, PIM1, CLASP1, ALDH1A2, TMEM209, BACC1, RNF6, TUBAL3, GPR180, RPL23AP77, MIR130AHG, CTSB, MVB12A, ETFBKMT, MBNL1, AC005008.2, FOXK2, SMARCD1, TNFRSF10B, ENSG00000198106, LYZ,
ELFN1-AS1, CP, TAB3, AC091564.2, CSNK1E, LINC01132, MTA2, NANOS3, AF241728.1, ENSG00000257624, SFI1, SET, LRRFIP2, GIHCG, MANF, TAFA2, ENSG00000177738, ENSG00000260851, AKAP11, ARRDC3, SND1, ENSG00000268784, UBA1, STK11IP, CELF2,
PGK1, POLR2B, BANF1, RHBDD2, FRY, ENSG00000228839, LEAP2, ERCC1, CLTC, ENSG00000256861, TAF1A, GPR183, TAB2, AC005324.5, RN7SL418P, ODF1, ZNF639, ECHDC1, LPCAT2, MATR3, TPD52, XKRX, RBX1, VAV3, PIP5K1B,
LINC01091, WDR77, TMEM167B, RABGGTB, KPNA1, MORN1, RBM48, SETDB1, TNPO1, MAP2K2, TMEM18, PHF1, ENSG00000257379, WSB2, PAX6, ILDR2, AL121985.1, TMEM167A, MYPN, NEIL3, HDAC9, GOT2, AL353708.1, RAB31, C10orf95-AS1,
ENSG00000256176, LAIR1, KDM4C, ZNF217, UBXN2A, PCDH12, CHAF1A, AC040904.1, ASAH2B, ATP5MC2, ENSG00000227492, PTTG1, HUWE1, KRTCAP3, COX5B, TRIM69, CCDC137, H3P1, AC090181.2, RTN4, TENM2, WIPF2, MEF2C, ENSG00000229388, ETF1
